# dynactin complex (GO:0005869)

Organism: Caenorhabditis elegans
Source: WormEnrichr library GO Cellular Component GeneRIF
Set type: genes linked to the term through PubMed papers that mention both

Genes (14):
src-1, unc-104, spdl-1, unc-16, rack-1, let-99, unc-31, dhc-1, cwn-1, syd-2, lin-5, dnc-1, lis-1, nud-1
